Organism: Caenorhabditis elegans
Source: WormEnrichr library GO Biological Process GeneRIF Predicted zscore
Set type: genes predicted for the term from their co-expression with genes already linked to it

Genes (200):
abts-3, ace-2, acy-3, adt-2, alh-3, alp-1, ampd-1, atgp-1, B0198.3, bam-2, bar-1, bas-1, best-14, C01B10.11, C03A3.2, C05C8.7, C05D12.1, C14A4.12, C14H10.3, C18B2.5, C26B9.3, C26D10.6, C34F6.10, C35C5.10, C39H7.4,
cah-3, camt-1, catp-7, ceh-18, cgr-1, cka-2, clc-8, cor-1, cpna-1, cpna-5, cpz-2, ctsa-3.1, D2092.4, deb-1, dec-7, dhs-5, dlk-1, dnbp-1, dpf-1, dre-1, eff-1, egl-15, egl-19, egl-44, egl-8,
eps-8, exc-5, exc-7, F07A11.4, F09B12.3, F13D11.4, F13D2.1, F14B8.5, F20G2.3, F21D12.3, F26E4.3, F28E10.1, F32B5.7, F35B12.10, F40A3.2, F42C5.9, F44E2.4, F49E2.2, F55H12.3, fdgt-1, fig-1, frm-3, fut-1, fut-8, gas-1,
gei-1, gly-6, got-1.2, gpa-17, H11E01.3, haly-1, hif-1, hir-1, hum-6, ifb-1, ifb-2, ifd-1, ifp-1, inx-12, inx-13, inx-15, inx-16, ipla-7, itx-1, jph-1, K02G10.5, K05F1.6, K08B12.1, K10D3.4, kcc-2,
kin-1, kin-2, kin-29, klp-4, kvs-5, lev-10, lfe-2, lgc-39, lim-9, lin-18, lin-2, lipl-6, lntl-1, lpr-4, lpr-5, lpr-6, lron-3, mans-2, maph-1.1, math-26, mboa-1, mca-2, mct-4, mlk-1, mlt-3,
mrp-1, ncs-2, ncx-1, ncx-2, nep-2, nep-21, nep-22, nhl-1, nhr-8, nhx-2, nhx-9, nkb-3, nrfl-1, oac-46, pat-2, pcp-1, pcp-3, pde-4, pde-6, pept-1, pes-7, pitp-1, plc-1, plc-2, pmp-2,
prmn-1, ptp-1, ptr-14, R07E3.1, rhgf-1, rig-6, rrc-1, rskn-2, saeg-1, scav-1, sfxn-5, slo-1, slo-2, smp-2, soc-2, spig-11, srlf-32, subs-4, T08B1.1, T13H5.1, T19D12.6, T23F2.2, T28D6.4, tax-6, tbc-7,
tmem-24, tns-1, tom-1, tpa-1, trak-1, unc-14, unc-2, unc-36, unc-43, unc-53, unc-64, unc-82, unc-83, vha-11, vha-15, vha-16, vha-20, vha-5, W02B12.1, wdr-62, Y106G6H.1, Y54F10AM.8, Y9C2UA.1, ZC190.4, ZC247.2

Gene set: lipid transport (GO:0006869)
